GO term: inositol monophosphate phosphatase activity
Species: Caenorhabditis elegans
Database: Gene Ontology annotations
Description: Catalysis of the reaction: myo-inositol phosphate + H2O = myo-inositol + phosphate.
Identifier: GO:0052834
Parent terms: is a inositol phosphate phosphatase activity
Child terms with annotated genes: inositol monophosphate 1-phosphatase activity (1)
Aspect: molecular function
Evidence codes: IEA electronic annotation; ISS sequence or structural similarity

Genes annotated directly (2):
- gpap-1 (Putative inositol monophosphatase 3): enables, IEA
- ttx-7 (Inositol monophosphatase ttx-7): enables, IEA; ISS
